GO term: cellular response to salt
Species: Mus musculus
Database: Gene Ontology annotations
Description: Any process that results in a change in state or activity of a cell (in terms of movement, secretion, enzyme production, gene expression, etc.) as a result of a salt stimulus.
Identifier: GO:1902075
Parent terms: is a cellular response to chemical stimulus; is a response to salt
Child terms with annotated genes: cellular response to sodium arsenite (6); cellular response to sodium phosphate (1)
Aspect: biological process
Evidence codes: IEA electronic annotation

Genes annotated directly (1):
- Xpo1 (exportin 1): involved in, IEA

Further genes annotated to more specific terms (7):
- Atg7 (autophagy related 7)
- Daxx (Fas death domain-associated protein)
- Enpp1 (ectonucleotide pyrophosphatase/phosphodiesterase 1)
- Hnrnpa1 (heterogeneous nuclear ribonucleoprotein A1)
- Hsf1 (heat shock factor 1)
- Mapk13 (mitogen-activated protein kinase 13)
- Zc3h12a (zinc finger CCCH type containing 12A)
